# ATP-dependent protein binding

Organism: Macaca mulatta
Source: Gene Ontology annotations
Aspect: molecular function
Evidence codes: IEA electronic annotation

Binding to a protein or protein complex using energy from ATP hydrolysis.

Genes annotated directly: enables, IEA (4):
- DDX39B (DExD-box helicase 39B)
- HSP90AB1 (heat shock protein 90 alpha family class B member 1)
- PLK2 (polo like kinase 2)
- SAE1 (SUMO1 activating enzyme subunit 1)

Identifier: GO:0043008
Parent terms: is a protein binding
